# Hypercholesterolemia

Organism: Rattus norvegicus
Source: Rat Genome Database disease ontology annotations
Evidence codes: IDA direct assay; IEP expression pattern; IMP mutant phenotype; ISO sequence orthology

A condition with abnormally high levels of CHOLESTEROL in the blood. It is defined as a cholesterol value exceeding the 95th percentile for the population.

Genes annotated directly (173):
- Abca1: IEP PMID:24619822; ISO from GAD PMID:15118671; ISO from CTD PMID:22022523
- Abcb11: ISO PMID:21726512
- Abcb4: ISO from ClinVar PMID:17726488
- Abcg5: ISO from ClinVar PMID:11138003
- Abcg8: ISO PMID:15816807
- Acadm: ISO from ClinVar PMID:11346377
- Acat2: ISO PMID:11100118
- Acd: ISO from ClinVar PMID:28492532
- Adamts2: ISO from ClinVar PMID:28492532
- Aebp1: ISO from ClinVar PMID:28492532
- Alpl: IEP PMID:17403193
- Apoa1: ISO PMID:16309370; ISO from ClinVar PMID:25741868
- Apob: IEP PMID:16581047; ISO from ClinVar PMID:10388479; ISO from CTD PMID:1600334
- Apoc2: susceptibility, ISO PMID:8490626
- Apoc3: ISO PMID:2879788
- Apoe: IMP PMID:28808185; ISO from CTD PMID:11397713; ISO PMID:1411543 | severity, ISO PMID:21357213 | susceptibility, ISO PMID:17217375
- Atm: susceptibility, ISO PMID:15863839
- Atp7b: ISO from ClinVar PMID:18373411
- Btd: ISO from ClinVar PMID:10206677
- Card11: ISO from ClinVar PMID:28492532
- Casp3: IEP PMID:24484682
- Casp9: IEP PMID:24484682
- Ccdc78: ISO from ClinVar PMID:25741868
- Cd36 (CD36 molecule): ISO PMID:10946357
- Cd40: IEP PMID:21574786 | treatment, IDA PMID:21574786
- Cd40lg: IEP PMID:21574786 | treatment, IDA PMID:26950185; ISO PMID:18787388
- Ces1d: ISO from CTD PMID:12773168
- Chek2 (checkpoint kinase 2): ISO from ClinVar PMID:10617473
- Chrnb2: ISO from ClinVar PMID:26467025
- Clcn1: ISO from ClinVar PMID:10737121
- Col12a1: ISO from ClinVar PMID:25741868
- Col1a2: ISO from ClinVar PMID:25741868
- Col2a1: ISO from ClinVar PMID:28492532
- Col3a1: ISO from CTD PMID:21852083; ISO from ClinVar PMID:25741868
- Col4a1: ISO from ClinVar PMID:17078022
- Col5a1: ISO from ClinVar PMID:19344236
- Cpb2: ISO PMID:16123492
- Cr2: ISO from ClinVar PMID:28492532
- Csf1: IEP PMID:9158105
- Ctf1: ISO from CTD PMID:21803294
- Ctla4: ISO from ClinVar PMID:27908448
- Ctnna1: ISO from ClinVar PMID:28492532
- Cyp1b1: ISO from ClinVar PMID:10655546
- Cyp4f1 (cytochrome P450, family 4, subfamily f, polypeptide 1): ISO from ClinVar PMID:25741868
- Cyp51: IEP PMID:16472823
- Cyp7a1: IEP PMID:16472823; ISO from CTD PMID:8245718
- Dmd: ISO from ClinVar PMID:25741868
- Dock8: ISO from ClinVar PMID:28492532
- Ears2: ISO from ClinVar PMID:22492562
- Edn1: ISO from CTD PMID:15486036
- Ehmt1: ISO from ClinVar PMID:19264732
- Eng: ISO PMID:17901886 | treatment, ISO PMID:17901886
- Etfb: ISO from ClinVar PMID:28492532
- Ext2: ISO from ClinVar PMID:25741868
- Fancg: ISO from ClinVar PMID:25741868
- Fbn1: ISO from ClinVar PMID:10486319
- Fbn2: ISO from ClinVar PMID:24033266
- Fbxw4: ISO from ClinVar PMID:25741868
- Fgf2: ISO PMID:15491965
- Fh: ISO from ClinVar PMID:11865300
- Flna: ISO from ClinVar PMID:25741868
- Fpr1: ISO from ClinVar PMID:28492532
- G6pd: treatment, IEP PMID:21966115
- Gfer: ISO from ClinVar PMID:25741868
- Gjb2: ISO from ClinVar PMID:10376574
- Gpr17: ISO from CTD PMID:34144038
- Gsr: treatment, IDA PMID:24120393; IEP PMID:24770475
- Haao: treatment, ISO PMID:31589306
- Hadhb: ISO from ClinVar PMID:25741868
- Hbb-b1 (hemoglobin, beta adult major chain): ISO from ClinVar PMID:11830454
- Hmbs: ISO PMID:2809566
- Hmgcr: IDA PMID:17250646; IEP PMID:24619822; ISO PMID:1611649; 2 more
- Hnf1a: ISO from ClinVar PMID:25741868
- Hnf4a: resistance, ISO PMID:16804065
- Hp: ISO PMID:16944942
- Hspd1: ISO PMID:12921987
- Icam1: ISO from CTD PMID:14602771
- Idua: ISO from ClinVar PMID:11735025
- Il1b: ISO PMID:17330503
- Itga7: ISO from ClinVar PMID:25741868
- Itgam: ISO PMID:18676132; ISO from ClinVar PMID:25741868
- Itgb2: ISO from ClinVar PMID:28492532
- Itih4 (inter-alpha-trypsin inhibitor heavy chain 4): ISO from ClinVar | susceptibility, ISO PMID:14661079
- Kcnq1: ISO from ClinVar PMID:12051962
- Kif11: ISO from ClinVar PMID:28492532
- Ldlr: IEP PMID:16741953; IEP PMID:20028367; IMP PMID:27378433; 5 more
- Ldlr<em1>: IMP PMID:27378433
- Ldlr<em1Sage>: IMP PMID:28469073
- Ldlrap1: ISO from ClinVar PMID:11326085; ISO PMID:15599766
- Lep: IMP PMID:22948215; ISO from CTD PMID:25086370
- Lep<em1Sage>: IMP PMID:22948215
- Lig4: ISO from ClinVar PMID:28492532
- Lipc: IDA PMID:7830494; ISO PMID:11279518; ISO PMID:6340423
- Lpl: ISO from CTD PMID:21852083
- Lss: ISO PMID:25168180
- Man2b1: ISO from ClinVar PMID:28492532
- Max: ISO from ClinVar PMID:25741868
- Mif: IEP PMID:9158105
- Mir223: ISO PMID:25246565
- Mpo: ISO from ClinVar PMID:15108282
- Msh6: ISO from ClinVar PMID:17531815
- mt-Co1: ISO from ClinVar PMID:15647368
- mt-Nd1 (NADH dehydrogenase 1, mitochondrial): ISO from ClinVar PMID:25741868
- Mvd: ISO PMID:25168180
- Mybpc3: ISO from ClinVar PMID:16199547
- Mylk (myosin light chain kinase): ISO from CTD PMID:21052790
- Myo1e: ISO from ClinVar PMID:28492532
- Ncf1: ISO from CTD PMID:14871415
- Nf1 (neurofibromin 1): ISO from ClinVar PMID:10678181
- Nhej1: ISO from ClinVar PMID:28492532
- Nlrp3: ISO from ClinVar PMID:11687797
- Nod2: ISO from ClinVar PMID:11385576
- Notch1: ISO from ClinVar PMID:15472075
- Notch3: ISO from ClinVar PMID:11102981
- Nox1: ISO from CTD PMID:20832062
- Npc1l1: ISO PMID:15671032
- Npr2 (natriuretic peptide receptor 2): ISO from ClinVar PMID:28492532
- Npy: ISO PMID:11689216
- Nr4a1: IMP PMID:24722447
- Nr4a1m1Mcwi: IMP PMID:24722447
- Nr4a3: ISO from CTD PMID:16005304
- Opa1 (OPA1, mitochondrial dynamin like GTPase): ISO from ClinVar PMID:25741868
- Opa3: ISO from ClinVar PMID:25741868
- Opn1sw: ISO from ClinVar PMID:28492532
- Otog: ISO from ClinVar PMID:25741868
- Palb2: ISO from ClinVar PMID:21409391
- Pappa: ISO PMID:14661010; ISO PMID:15531533
- Pcsk9: ISO from CTD PMID:12730697; ISO from ClinVar PMID:16183066
- Pdlim3: ISO from ClinVar PMID:24033266
- Pik3cd: ISO from ClinVar PMID:25741868
- Plcg2 (phospholipase C, gamma 2): ISO from ClinVar PMID:25741868
- Pole: ISO from ClinVar PMID:28492532
- Pon1: ISO from CTD PMID:16229851
- Prdm16: ISO from ClinVar PMID:24033266
- Prkar1a: ISO from ClinVar PMID:25741868
- Psmg2: ISO from ClinVar PMID:28492532
- Pycr1: ISO from ClinVar PMID:25741868
- Rpgrip1l: ISO from ClinVar PMID:28492532
- Rps20: ISO from ClinVar PMID:17576681
- Ryr1: ISO from ClinVar PMID:25741868
- Ryr2: ISO from ClinVar PMID:23861362
- Scap: IEP PMID:16741953
- Scarb1: ISO PMID:15967843
- Scn4a: ISO from ClinVar PMID:1310898
- Scn5a: ISO from ClinVar PMID:16199547
- Sdhd: ISO from ClinVar PMID:25741868
- Sele: ISO from CTD PMID:14602771
- Serpinf2: ISO PMID:1384011
- Slc20a2: ISO from ClinVar PMID:16199547
- Slc2a1: ISO from ClinVar PMID:25741868
- Slc2a10: ISO from ClinVar PMID:17935213
- Slc39a13: ISO from ClinVar PMID:28492532
- Slc6a8: ISO from ClinVar PMID:25741868
- Smad3 (SMAD family member 3): ISO from ClinVar PMID:25741868
- Smarcal1: ISO from ClinVar PMID:11799392
- Soat2: susceptibility, ISO PMID:11100118
- Sqle: ISO PMID:25168180
- Srebf1: IEP PMID:16741953
- Srebf2: IEP PMID:16741953; ISO from ClinVar; ISO PMID:11950857; 2 more
- Stat2: ISO from ClinVar PMID:28492532
- Stk11: ISO from ClinVar PMID:25741868
- Sucla2: ISO from ClinVar PMID:25741868
- Tlk2 (tousled-like kinase 2): ISO from ClinVar PMID:25741868
- Tlr2: ISO PMID:26497845
- Tlr4: ISO PMID:26497845
- Tnfrsf13b (TNF receptor superfamily member 13B): ISO from ClinVar PMID:16007086
- Ttn: ISO from ClinVar PMID:25741868
- Ung: ISO from ClinVar PMID:17029639
- Vcam1: ISO from CTD PMID:14602771
- Vegfa: ISO PMID:15491965
- Vldlr: ISO PMID:8636110
- Wrn: ISO from ClinVar PMID:25741868
- Yars2: ISO from ClinVar PMID:25741868

Genes annotated directly: ISO from ClinVar (8):
Ash1l, Efcab5, Hnrnpu, Hspb1, Kras, Ppp1r17, Scaf1, Umod

Further genes annotated to more specific terms (54):
- Abca5 (ATP binding cassette subfamily A member 5)
- Abca8 (ATP binding cassette subfamily A member 8)
- Agk (acylglycerol kinase)
- Agmo (alkylglycerol monooxygenase)
- Agpat5 (1-acylglycerol-3-phosphate O-acyltransferase 5)
- Apoa2 (apolipoprotein A2)
- Apoe<em1Ejt>
- Apoe<em1Sage>
- Atg4d (autophagy related 4D, cysteine peptidase)
- Atp8a1 (ATPase phospholipid transporting 8A1)
- Bpnt1 (3'(2'), 5'-bisphosphate nucleotidase 1)
- Cckbr (cholecystokinin B receptor)
- Dgkg (diacylglycerol kinase, gamma)
- Dgkh (diacylglycerol kinase, eta)
- Ephx2 (epoxide hydrolase 2)
- Esco2 (establishment of sister chromatid cohesion N-acetyltransferase 2)
- Ffar1 (free fatty acid receptor 1)
- Fnta (farnesyltransferase, CAAX box, subunit alpha)
- Ghr (growth hormone receptor)
- Gk (glycerol kinase)
- Gpd1 (glycerol-3-phosphate dehydrogenase 1)
- Hacl1 (2-hydroxyacyl-CoA lyase 1)
- Inpp4b (inositol polyphosphate-4-phosphatase type II B)
- Inpp5f (inositol polyphosphate-5-phosphatase F)
- Lactb (lactamase, beta)
- Mbtps2 (membrane-bound transcription factor peptidase, site 2)
- Mefv (MEFV innate immunity regulator, pyrin)
- Mib1 (MIB E3 ubiquitin protein ligase 1)
- Napepld (N-acyl phosphatidylethanolamine phospholipase D)
- Ocrl (OCRL, inositol polyphosphate-5-phosphatase)
- Olr1 (oxidized low density lipoprotein receptor 1)
- Oxsm (3-oxoacyl-ACP synthase, mitochondrial)
- Pibf1 (progesterone immunomodulatory binding factor 1)
- Pik3c2g (phosphatidylinositol-4-phosphate 3-kinase, catalytic subunit type 2 gamma)
- Pikfyve (phosphoinositide kinase, FYVE-type zinc finger containing)
- Pip5k1b (phosphatidylinositol-4-phosphate 5-kinase type 1 beta)
- Pla1a (phospholipase A1 member A)
- Plcb4 (phospholipase C, beta 4)
- Plekha3 (pleckstrin homology domain containing A3)
- Plekha5 (pleckstrin homology domain containing A5)
- Pon2 (paraoxonase 2)
- Rbp4 (retinol binding protein 4)
- Rchy1 (ring finger and CHY zinc finger domain containing 1)
- Samd8 (sterile alpha motif domain containing 8)
- Serpine1 (serpin family E member 1)
- Slc27a2 (solute carrier family 27 member 2)
- Smarca4 (SWI/SNF related BAF chromatin remodeling complex subunit ATPase 4)
- Sptlc2 (serine palmitoyltransferase, long chain base subunit 2)
- Spty2d1 (SPT2 chromatin protein domain containing 1)
- St6galnac1 (ST6 N-acetylgalactosaminide alpha-2,6-sialyltransferase 1)
- St6galnac5 (ST6 N-acetylgalactosaminide alpha-2,6-sialyltransferase 5)
- Stap1 (signal transducing adaptor family member 1)
- Uggt1 (UDP-glucose glycoprotein glucosyltransferase 1)
- Zglp1 (zinc finger, GATA-like protein 1)

Identifier: DOID:9000808
Synonyms: elevated cholesterol; Elevated Cholesterols; High Cholesterol Level; High Cholesterol Levels; Hypercholesteremia; Hypercholesteremias
Parent terms: is a familial hyperlipidemia
Child terms with annotated genes: sitosterolemia (2); familial hypercholesterolemia (62)
